hsa-miR-3609
Homo sapiens, DIANA-TarBase v9

Targets supported by PAR-CLIP (101):
- AKT3 (AKT serine/threonine kinase 3)
- ANKIB1 (ankyrin repeat and IBR domain containing 1)
- ASXL1 (ASXL transcriptional regulator 1)
- ATP6V1F (ATPase H+ transporting V1 subunit F)
- BID (BH3 interacting domain death agonist)
- CBL (Cbl proto-oncogene)
- CCDC43 (coiled-coil domain containing 43)
- CCND1 (cyclin D1)
- CCNT1 (cyclin T1)
- CDC25A (cell division cycle 25A)
- CHD9 (chromodomain helicase DNA binding protein 9)
- CITED2 (Cbp/p300 interacting transactivator with ED-rich tail 2)
- CLTC (clathrin heavy chain)
- COA8 (cytochrome c oxidase assembly factor 8)
- DCAF7 (DDB1 and CUL4 associated factor 7)
- DENND6A (DENN domain containing 6A)
- DYNC1H1 (dynein cytoplasmic 1 heavy chain 1)
- EI24 (EI24 autophagy associated transmembrane protein)
- ENSG00000270299
- ERCC6 (ERCC excision repair 6, chromatin remodeling factor)
- ERO1A (endoplasmic reticulum oxidoreductase 1 alpha)
- FAM111B (FAM111 trypsin like peptidase B)
- FN1 (fibronectin 1)
- FST (follistatin)
- G2E3 (G2/M-phase specific E3 ubiquitin protein ligase)
- GJB2 (gap junction protein beta 2)
- GNS (glucosamine (N-acetyl)-6-sulfatase)
- GSPT1 (G1 to S phase transition 1)
- HDAC7 (histone deacetylase 7)
- HELZ (helicase with zinc finger)
- HYOU1 (hypoxia up-regulated 1)
- IKBKB (inhibitor of nuclear factor kappa B kinase subunit beta)
- ILF3 (interleukin enhancer binding factor 3)
- ITGB4 (integrin subunit beta 4)
- ITM2C (integral membrane protein 2C)
- ITPRIPL2 (ITPRIP like 2)
- KAT6B (lysine acetyltransferase 6B)
- KHNYN (KH and NYN domain containing)
- KHSRP (KH-type splicing regulatory protein)
- KMT2D (lysine methyltransferase 2D)
- LASP1 (LIM and SH3 protein 1)
- LOXL1 (lysyl oxidase like 1)
- LRP10 (LDL receptor related protein 10)
- LRPPRC (leucine rich pentatricopeptide repeat containing)
- MAST2 (microtubule associated serine/threonine kinase 2)
- MED13L (mediator complex subunit 13L)
- MGAT5B (alpha-1,6-mannosylglycoprotein 6-beta-N-acetylglucosaminyltransferase B)
- MID1 (midline 1)
- MKI67 (marker of proliferation Ki-67)
- MKNK2 (MAPK interacting serine/threonine kinase 2)
- MLLT11 (MLLT11 transcription factor 7 cofactor)
- MYLIP (myosin regulatory light chain interacting protein)
- NCLN (nicalin)
- NF2 (NF2, moesin-ezrin-radixin like (MERLIN) tumor suppressor)
- NFIC (nuclear factor I C)
- NIPBL (NIPBL cohesin loading factor)
- NSD1 (nuclear receptor binding SET domain protein 1)
- PARP1 (poly(ADP-ribose) polymerase 1)
- PLCG1 (phospholipase C gamma 1)
- POLQ (DNA polymerase theta)
- POMGNT1 (protein O-linked mannose N-acetylglucosaminyltransferase 1 (beta 1,2-))
- POU2F1 (POU class 2 homeobox 1)
- PPM1A (protein phosphatase, Mg2+/Mn2+ dependent 1A)
- PRDM2 (PR/SET domain 2)
- PRRC2C (proline rich coiled-coil 2C)
- PUM2 (pumilio RNA binding family member 2)
- RAB1A (RAB1A, member RAS oncogene family)
- RC3H1 (ring finger and CCCH-type domains 1)
- REPIN1 (replication initiator 1)
- RPN2 (ribophorin II)
- RPS16 (ribosomal protein S16)
- RPS4X (ribosomal protein S4 X-linked)
- SAFB2 (scaffold attachment factor B2)
- SCARB1 (scavenger receptor class B member 1)
- SETD5 (SET domain containing 5)
- SF1 (splicing factor 1)
- SH3GLB2 (SH3 domain containing GRB2 like, endophilin B2)
- SH3RF1 (SH3 domain containing ring finger 1)
- SLC36A1 (solute carrier family 36 member 1)
- SLC37A4 (solute carrier family 37 member 4)
- SLC4A2 (solute carrier family 4 member 2)
- SLC7A5 (solute carrier family 7 member 5)
- SMG1 (SMG1 nonsense mediated mRNA decay associated PI3K related kinase)
- SNTB2 (syntrophin beta 2)
- SOWAHC (sosondowah ankyrin repeat domain family member C)
- STK38 (serine/threonine kinase 38)
- STMN1 (stathmin 1)
- SUMF2 (sulfatase modifying factor 2)
- TBL1X (transducin beta like 1 X-linked)
- TFRC (transferrin receptor)
- TMEM127 (transmembrane protein 127)
- TMEM164 (transmembrane protein 164)
- TMEM35B (transmembrane protein 35B)
- TOMM70 (translocase of outer mitochondrial membrane 70)
- TTC19 (tetratricopeptide repeat domain 19)
- UBE2E2 (ubiquitin conjugating enzyme E2 E2)
- UBR4 (ubiquitin protein ligase E3 component n-recognin 4)
- UBR5 (ubiquitin protein ligase E3 component n-recognin 5)
- YOD1 (YOD1 deubiquitinase)
- YY1 (YY1 transcription factor)
- ZFAND3 (zinc finger AN1-type containing 3)
